microRNA set: somitogenesis (GO:0001756)
Species: Homo sapiens
Database: miEAA, GO Annotations indirect mature

microRNAs (81):
- hsa-miR-1226-3p
- hsa-miR-6516-3p
- hsa-miR-6835-3p
- hsa-miR-4253
- hsa-miR-335-5p
- hsa-miR-548p
- hsa-miR-3121-3p
- hsa-miR-181a-5p
- hsa-miR-6862-5p
- hsa-miR-3935
- hsa-miR-6792-3p
- hsa-miR-144-3p
- hsa-miR-4446-5p
- hsa-miR-33a-3p
- hsa-miR-8068
- hsa-miR-1248
- hsa-miR-101-3p
- hsa-miR-488-5p
- hsa-miR-3149
- hsa-miR-6856-3p
- hsa-miR-2681-5p
- hsa-miR-590-3p
- hsa-miR-4735-5p
- hsa-miR-6715b-5p
- hsa-miR-4269
- hsa-miR-3120-3p
- hsa-miR-5011-5p
- hsa-miR-548aj-5p
- hsa-miR-362-3p
- hsa-miR-449b-3p
- hsa-miR-548x-5p
- hsa-miR-34a-5p
- hsa-miR-196a-3p
- hsa-miR-603
- hsa-miR-4690-3p
- hsa-miR-6868-3p
- hsa-miR-4524a-3p
- hsa-miR-190a-3p
- hsa-miR-646
- hsa-miR-146a-5p
- hsa-miR-125a-5p
- hsa-miR-1206
- hsa-miR-5585-3p
- hsa-miR-4329
- hsa-miR-8485
- hsa-miR-27b-3p
- hsa-miR-1277-5p
- hsa-miR-6505-5p
- hsa-miR-564
- hsa-miR-1237-3p
- hsa-miR-4422
- hsa-miR-4775
- hsa-miR-219a-5p
- hsa-miR-3663-3p
- hsa-miR-548f-5p
- hsa-miR-130b-3p
- hsa-miR-3668
- hsa-miR-3163
- hsa-miR-513a-5p
- hsa-miR-545-3p
- hsa-miR-27a-3p
- hsa-miR-548g-5p
- hsa-miR-377-3p
- hsa-miR-6758-3p
- hsa-miR-3622a-5p
- hsa-miR-3941
- hsa-miR-5591-3p
- hsa-miR-329-3p
- hsa-miR-125a-3p
- hsa-miR-568
- hsa-miR-4691-5p
- hsa-miR-552-3p
- hsa-miR-483-3p
- hsa-miR-653-5p
- hsa-miR-376a-2-5p
- hsa-miR-95-5p
- hsa-miR-132-3p
- hsa-miR-5685
- hsa-miR-342-3p
- hsa-miR-6807-5p
- hsa-miR-1267
